XBP-1
Homo sapiens, Harmonizome dataset MotifMap Predicted Transcription Factor Targets

X-box binding protein 1. This gene encodes a transcription factor that regulates MHC class II genes by binding to a promoter element referred to as an X box. This gene product is a bZIP protein, which was also identified as a cellular transcription factor that binds to an enhancer in the promoter of the T cell leukemia virus type 1 promoter. It may increase expression of viral proteins by acting as the DNA binding partner of a viral transactivator. It has been found that upon accumulation of unfolded proteins in the endoplasmic reticulum (ER), the mRNA of this gene is processed to an active form by an unconventional splicing mechanism that is mediated by the endonuclease inositol-requiring enzyme 1 (IRE1). The resulting loss of 26 nt from the spliced mRNA causes a frame-shift and an isoform XBP1(S), which is the functionally active transcription factor. The isoform encoded by the unspliced mRNA, XBP1(U), is constitutively expressed, and thought to function as a negative feedback regulator of XBP1(S), which shuts off transcription of target genes during the recovery phase of ER stress. A pseudogene of XBP1 has been identified and localized to chromosome 5. [provided by RefSeq, Jul 2008] (NCBI Entrez Gene Database, 7494)

Set type: transcription factor
Association: target gene-transcription factor associations predicted using known transcription factor binding site motifs
Measurement: association by computational motif search

Genes (2):
- MGAT2 (alpha-1,6-mannosyl-glycoprotein 2-beta-N-acetylglucosaminyltransferase)
- SND1 (staphylococcal nuclease and tudor domain containing 1)
